Gene list: cerebellar granule cell
Species: Homo sapiens
Database: Harmonizome dataset TISSUES Text-mining Tissue Protein Expression Evidence Scores
Description: Granule cells found within the granular layer of the cerebellum. (BRENDA Tissue and Enzyme Source Ontology, BTO_0004278)
Set type: tissue
Association: protein-tissue associations from automated text-mining of biomedical literature
Measurement: association by text-mining

Genes (425):
BDNF CASP3 GRIN2C SHH GRIN2B CBLN1 ASTN1 GRIN2A KCNK9 TRNAU1AP AKT1 JUN ADCYAP1 CNTN2 LMTK1 GRM1 SP4 NGF GRM4 NTF3 IGF1 PRNP CBLN3 PTCH1 GABRA6
BARHL1 CDK5 MEF2D GSK3B FOS MYEF2 CBLN4 E2F1 GRM2 RBM10 BAX BCL2L11 ADCY2 RTN4R SMO GRM7 GLS CBLN2 GDF5 KCNK10 CARD17P CREB1 KCNC1 GRIA4 GLI1
GABBR1 GRM5 GLS2 CAMSAP1 CALM3 CALM2 CALM1 MAG SLC24A1 SYN1 GRIK1 ATAD1 MEF2A TRIM17 GRIA1 MAPT GCLM MAPK8 MGAM L1CAM DPYSL4 NPTX1 SOD2 KCNK5 SYP
CADPS KCNK2 CNR1 UNC13C NRCAM TSC22D4 GCLC CAT TARP CAMKK2 CASP9 MAP2 CAMK2B ZIC1 DNAH8 CAMK2G DPP6 ERBB4 GPR3 KCNK3 SCN8A NGFR ATOH1 DNTT BCL2L1
SEMA4G FYN AIFM1 CAPS2 HRK HOMER2 GRID2 PARP1 CAMK4 SLC8A1 EIF4G2 FRMPD2 LDB3 NTF4 GPR12 TP53 HGFAC MARCKS CACNA2D2 GAPDH SLC24A4 UNC5C SLC25A12 PLA2G1B CCND1
CSTB RYR1 FGFR2 SLC17A7 ALG10B GPR6 CAST KCNJ12 HDAC9 P2RX7 RELN CEP120 SCN3A NFKBIB NCLN SLC24A3 CAMSAP3 SIRT2 ADNP NES LUZP6 SLC25A18 GLUD2 CLN3 ITPR1
PLXNB2 STK36 CDK4 RTN4 GFAP NRG1 GLUL CASP8 HUWE1 ITPR3 NFKBIA FGF2 FRAT1 SPIRE2 NHLH1 SRC ASTN2 IQSEC2 GAP43 FERMT2 CDC42 WIZ GAS1 CADPS2 NOS1
HOMER1 CACNG2 NDUFB11 MAP1B C9orf72 SLC6A1 MAPK3 MRAP ORC3 FAIM2 GLB1 MAP3K13 NCAM1 CEMIP2 CPLX1 SCN4B MDK PDE1C GAD2 EIF2AK3 NTM CDH2 GDF7 CXCL12 CDK2
FAAH SEMA6A GCN1 EMG1 TNFRSF19 CEP290 PREP ZBTB18 PTPA GRIN2D PSG3 NEFL PFN3 CNIH2 CHRM3 CALB2 LINGO1 IGF1R UNC13A SCN1B ULK2 SCG2 KCNK12 PSAP TUBA1A
TSC22D1 RNF139 AHR PAPSS1 PAX6 FXYD7 RAC3 LMTK2 ATCAY FGFR1 KCNJ3 RAC1 IL6 SPTBN1 RELA GOT1 PDE1A NCAN GLRX2 ACTB AATF KCNAB1 NEU3 SPTB NR2C2
BIRC2 ETV1 ZHX2 SRR CHST10 GPR135 ACTG1 FGF1 DDIT3 TLE1 KCNK1 STAT3 ANXA7 KCNJ6 ZNF521 EFNB1 SPTAN1 GBA2 BCL2 PTPRZ1 CHRM2 ALG10 CDKN2C CDK1 GOT2
MAP3K12 MAPK14 CYB5A SIRT5 NUMB MYO5A SLC8A2 KIAA0586 FOXO6 ADORA1 SNRK PAWR LYN RLIM PTPN3 FOXO1 BANF1 DUSP2 ATP5PO GDNF FOXG1 SIRT1 BIRC3 RACK1 FGF22
P2RX3 SHROOM3 CTSB TNC ATXN3 EIF2S1 HOMER3 ROBO2 NFASC ULK1 GPM6A GPHN CDON SEMA4C POU6F1 HNRNPH1 INA HMOX1 CAV2 MTOR B4GALNT1 PICK1 CIC HES5 CXCR4
SNAP23 SH3RF1 ATM CALB1 CNTN6 DNER FAT2 GPC5 PTEN MAP3K10 BOC C1QTNF5 KCNA1 KCNMA1 GPC1 GPX1 CER1 GRIA3 SIRT6 CACNA1A RGS7BP MYCN PSMC6 MARK1 RORA
DAGLA AKAP9 RTN3 NFIA CELF2 FGF14 ANK3 FN1 SCN2A KLF7 DBN1 C12orf57 NEU1 IL16 PCNA GRIK4 ATP2B2 MAP2K7 NCR3 SEBOX WNT7A NTN1 RBFOX3 PRKAR2B OMG
NUDC CDKN1B MAOB XDH THTPA VGF TGFB2 MEF2C FASLG RGS6 ACHE BEST1 TIAM1 NOTCH2NLA CLTB HSPA4 BTG2 NOTCH2 VAPA PEX1 ARHGAP4 VAMP2 PRKN BMP6 ACO2
INTU ERVW-1 NSF INSM1 LDLRAD4 TDP1 PARD3 BSN DPP10 OPA1 PACSIN1 GUCY2C ENO2 AMPH NPR1 MAP4 TRPC3 CRCP NFIX TUBA1C LMNB1 SHANK1 LDHAL6A APTX SLC29A4
